fractures, bone; osteoporosis
Homo sapiens, Harmonizome dataset GAD Gene-Disease Associations

disease cluster belonging to disease group metabolic (Genetic Association Database)

Set type: disease
Association: gene-disease associations curated from genetic association studies
Measurement: genetic association by data aggregation from genome-wide association and other genetic association studies

Genes (18):
APOE COL1A1 DBP ESR1 LDLR LRP5 MTHFR PLCL1 PTH PTH1R PTH2R PTHLH SOX6 TNFRSF11B TNFSF11 VDR VKORC1 ZBTB40
